Gene set: positive regulation of stem cell differentiation (GO:2000738)
Species: Danio rerio
Database: FishEnrichr library GO Biological Process GeneRIF Predicted zscore
Set type: genes predicted for the term from their co-expression with genes already linked to it

Genes (92):
- gli2b (GLI family zinc finger 2b)
- boc (BOC cell adhesion associated, oncogene regulated)
- fgf4 (fibroblast growth factor 4)
- cdon (cell adhesion associated, oncogene regulated)
- isl2a (ISL LIM homeobox 2a)
- her8a (hairy-related 8a)
- znf385c (zinc finger protein 385C)
- tfap2a (transcription factor AP-2 alpha)
- gpc4 (glypican 4)
- ednraa (endothelin receptor type Aa)
- hoxb1a (homeobox B1a)
- sfrp1a (secreted frizzled-related protein 1a)
- gli2a (GLI family zinc finger 2a)
- hapln1a (hyaluronan and proteoglycan link protein 1a)
- ccndx (cyclin Dx)
- gbx2 (gastrulation brain homeobox 2)
- olig4 (oligodendrocyte transcription factor 4)
- fgf3 (fibroblast growth factor 3)
- wnt5b (wingless-type MMTV integration site family, member 5b)
- arf1 (ARF GTPase 1)
- selenon (selenoprotein N)
- ruvbl2 (RuvB-like AAA ATPase 2)
- cav3 (caveolin 3)
- dlx3b (distal-less homeobox 3b)
- sox11a (SRY-box transcription factor 11a)
- fgf10a (fibroblast growth factor 10a)
- hey1 (hes related family bHLH transcription factor with YRPW motif 1)
- pcdh18b (protocadherin 18b)
- col2a1b (collagen, type II, alpha 1b)
- tbx2b (T-box transcription factor 2b)
- igf2bp1 (insulin like growth factor 2 mRNA binding protein 1)
- rest (RE1-silencing transcription factor)
- serpinh1b (serpin peptidase inhibitor, clade H (heat shock protein 47), member 1b)
- klf2a (KLF transcription factor 2a)
- stac3 (SH3 and cysteine rich domain 3)
- wls (Wnt ligand secretion mediator)
- fzd2 (frizzled class receptor 2)
- nkx2.7 (NK2 transcription factor related 7)
- cdk1 (cyclin dependent kinase 1)
- nog1 (noggin 1)
- pcna (proliferating cell nuclear antigen)
- ybx1 (Y box binding protein 1)
- mespaa (mesoderm posterior aa)
- hgfa (hepatocyte growth factor a)
- gja9b (gap junction protein alpha 9b)
- selenoh (selenoprotein H)
- nup62l (nucleoporin 62 like)
- smo (smoothened, frizzled class receptor)
- col4a6 (collagen, type IV, alpha 6)
- fzd7a (frizzled class receptor 7a)
- ryk (receptor like tyrosine kinase)
- dla (deltaA)
- atf6 (activating transcription factor 6)
- sox21a (SRY-box transcription factor 21a)
- sulf1 (sulfatase 1)
- cdkn1ca (cyclin dependent kinase inhibitor 1Ca)
- ephb4b (eph receptor B4b)
- nop10 (NOP10 ribonucleoprotein homolog (yeast))
- nkx6-1 (NK6 homeobox 1)
- psenen (presenilin enhancer, gamma-secretase subunit)
- meis3 (myeloid ecotropic viral integration site 3)
- lbx2 (ladybird homeobox 2)
- dld (deltaD)
- ascl1b (achaete-scute family bHLH transcription factor 1b)
- hes3 (hes family bHLH transcription factor 3)
- rad21a (RAD21 cohesin complex component a)
- fgf24 (fibroblast growth factor 24)
- hoxd4a (homeobox D4a)
- pbx4 (pre-B-cell leukemia transcription factor 4)
- pcsk5a (proprotein convertase subtilisin/kexin type 5a)
- musk (muscle, skeletal, receptor tyrosine kinase)
- srgap2 (SLIT-ROBO Rho GTPase activating protein 2)
- vangl2 (VANGL planar cell polarity protein 2)
- sae1 (SUMO1 activating enzyme subunit 1)
- ajuba (ajuba LIM protein)
- actl6a (actin like 6A)
- meis1b (Meis homeobox 1 b)
- myod1 (myogenic differentiation 1)
- dlx5a (distal-less homeobox 5a)
- pax9 (paired box 9)
- tnnt3a (troponin T type 3a (skeletal, fast))
- dpy30 (dpy-30 histone methyltransferase complex regulatory subunit)
- ssrp1a (structure specific recognition protein 1a)
- dlx1a (distal-less homeobox 1a)
- foxd3 (forkhead box D3)
- neurog1 (neurogenin 1)
- pes1 (pescadillo ribosomal biogenesis factor 1)
- col18a1a (collagen type XVIII alpha 1 chain a)
- dlx2a (distal-less homeobox 2a)
- barx1 (BARX homeobox 1)
- atoh1a (atonal bHLH transcription factor 1a)
- yap1 (Yes1 associated transcriptional regulator)
